Organism: Homo sapiens
Source: miEAA, NPInter mature

microRNAs (8):
hsa-miR-199b-5p, hsa-miR-3064-3p, hsa-miR-193b-3p, hsa-miR-149-3p, hsa-miR-6504-3p, hsa-miR-1197, hsa-miR-199a-5p, hsa-miR-760

microRNA set: RP4-536B24.2
